Gene set: sprout
Species: Homo sapiens
Database: Harmonizome dataset TISSUES Text-mining Tissue Protein Expression Evidence Scores
Description: A young shoot (as from a seed or root). (BRENDA Tissue and Enzyme Source Ontology, BTO_0001296)
Set type: tissue
Association: protein-tissue associations from automated text-mining of biomedical literature
Measurement: association by text-mining

Genes (190):
VEGFA, DLL4, NGF, TAF8, GAP43, CDH5, NOTCH1, FGD5, EFNB2, VEGFC, RTN4, EPHB4, NRP1, ANGPT1, SEMA6A, FGF2, FLT1, SEMA3A, MMP2, KDR, ASNS, CNTF, DRG2, FN1, HBA1,
CALCA, HBA2, EMB, RAPSN, TEF, SSR2, FOXB1, DHODH, ATR, NGFR, ACHE, GARS1, EDARADD, JAG1, TH, DBH, NQO1, GCOM1, BCHE, NAA15, SPRR1A, PDGFC, IGHMBP2, EIF2S2, BDNF,
COL18A1, MYLIP, SEPTIN6, ANGPTL7, CRYZ, PLXNA2, SLC38A5, AMOT, BMPER, PDE6D, DIAPH3, PROKR1, TNC, HOXD3, ALKBH5, MMP14, PAGE5, SYK, ADGRG6, FSCN1, ITGAV, EFNA5, ATL1, MMP9, NLRP2,
CLPP, MIR27B, LYVE1, LAMC1, FAIM2, NASP, MBTPS2, GSTA1, HOXB9, PLXND1, NAB2, FERMT3, COPS2, NFE2L2, PLG, XYLT1, FOXM1, NTF3, NRN1, MIR19A, PRSS3, ALDH1L1, EGFL7, HIF1A, AKT1,
SEPTIN7, FOXO1, STIM2, ANGPTL6, GLS, SPX, EPHB3, MAP1B, CDC37, HOXB3, JPT1, FLT4, GFAP, EPHA4, PROKR2, SYT2, KIN, GSTA3, TAC1, GSTA4, GSTA2, WRNIP1, HEXA, ROBO4, HOXB5,
KCNK9, PDGFB, HAPLN1, SERPINB8, GSTP1, GLS2, STX2, ADH5, CYP1A1, UGT1A1, PROK1, BMP1, FGF1, PTPRB, VWF, RBPJ, CA4, FYN, NID1, PGF, HOPX, CLDN11, SRC, CRX, FHL1,
NCKIPSD, FEV, GIPC1, GLB1, GDNF, PRDX5, PIGY, GPANK1, CD34, EPB42, CHAT, RAP1B, CXCL5, BCS1L, AKR1C3, OCM2, OCM, NDRG2, PRSS8, IGBP1, MTOR, TEK, HMOX1, GBX2, HDAC5,
CDC42, TSKU, MIR222, ZYX, MYO6, UGT1A3, S100A8, APOLD1, VCL, PTPRD, PTPN12, TNFRSF11B, PTPN11, RAC3, RAC1
